chromatoid body
Sus scrofa, Gene Ontology annotations

A ribonucleoprotein complex found in the cytoplasm of male germ cells, composed of exceedingly thin filaments that are consolidated into a compact mass or into dense strands of varying thickness that branch to form an irregular network. Contains mRNAs, miRNAs, and protein components involved in miRNA processing (such as Argonaute proteins and the endonuclease Dicer) and in RNA decay (such as the decapping enzyme DCP1a and GW182).

Identifier: GO:0033391
Parent terms: is a cytoplasmic ribonucleoprotein granule
Aspect: cellular component
Evidence codes: IDA direct assay; IEA electronic annotation

Genes annotated directly (1):
- DDX4 (DEAD-box helicase 4): located in, IDA PMID:10781947

Genes annotated directly: located in, IEA (8):
PRRC2A, PIWIL2, TDRD5, TDRD1, DDX25, SMG1, PIWIL1, TDRD7
